Organism: Sus scrofa
Source: Gene Ontology annotations
Aspect: molecular function
Evidence codes: IEA electronic annotation

Genes annotated directly (1):
- DPH5 (diphthamide biosynthesis 5): enables, IEA

GO term: diphthine methyl ester synthase activity
Catalysis of the reaction: 2-[(3S)-amino-3-carboxypropyl]-L-histidyl-[translation elongation factor 2] + 4 S-adenosyl-L-methionine = diphthine methyl ester-[translation elongation factor 2] + 3 H+ + 4 S-adenosyl-L-homocysteine.
Identifier: GO:0141133
Parent terms: is a protein methyltransferase activity; is a S-adenosylmethionine-dependent methyltransferase activity
